Organism: Nakaseomyces glabratus CBS 138
Source: Candida Genome Database phenotype annotations

Genes whose perturbation gives this phenotype (10):
- BRE1 (E3 ubiquitin-protein ligase BRE1): null, haploid, classical genetics PMID:40850399
- CNA1: null, haploid, classical genetics, decreased resistance to all echinocandins tested PMID:39863615
- CNB1 (calcineurin regulatory subunit B): null, haploid, classical genetics, decreased resistance to all echinocandins tested PMID:39863615
- RAD6 (E2 ubiquitin-conjugating protein RAD6): null, haploid, classical genetics PMID:40850399
- SGF73 (deubiquitination module subunit SGF73): null, haploid, classical genetics PMID:37844959
- SLG1 (Slg1p): null, haploid, classical genetics PMID:34305871
- SLT2 (mitogen-activated serine/threonine-protein kinase SLT2): null, haploid, classical genetics PMID:34305871
- UBP10 (ubiquitin-specific protease UBP10): null, haploid, classical genetics PMID:41481127
- YPK2 (putative protein kinase YPK2): null, haploid, classical genetics PMID:34305871
- YPS1 (pepsin-like aspartic protease): null, haploid, classical genetics PMID:34305871

Phenotype: resistance to chemicals: decreased (echinocandin)
Parent terms: is a resistance to chemicals: decreased
